Gene list: TG(18:1(11Z)/20:3(5Z,8Z,11Z)/20:4(5Z,8Z,11Z,14Z))
Species: Homo sapiens
Database: Harmonizome dataset HMDB Metabolites of Enzymes
Link: http://www.hmdb.ca/metabolites/HMDB49334
Set type: metabolite
Association: protein-metabolite associations by manual literature curation
Measurement: association by literature curation

Genes (34):
PNLIPRP2, LIPG, MTTP, PNPLA4, CD36, MOGAT3, DGAT2, LIPF, CES1, APOA1, CEL, CPT1A, APOB, APOA4, PLB1, CPT1B, APOA5, APOC3, MOGAT2, MGLL, LIPE, PNPLA3, APOE, CETP, LPL,
PNLIPRP1, PNLIP, CPT2, P4HB, SLC27A1, DGAT1, MOGAT1, LIPC, LIPA
